Disease: salivary gland carcinoma
Species: Danio rerio
Database: Alliance of Genome Resources disease annotations
Description: A salivary gland cancer that has material basis in epithelial cells.
Identifier: DOID:0050904
Parent terms: is a carcinoma; is a salivary gland cancer
Child terms with annotated genes: salivary gland adenoid cystic carcinoma (3)
Evidence codes: IEA electronic annotation

Associated genes (2):
- kdr (kinase insert domain receptor (a type III receptor tyrosine kinase)): marker via orthology, IEA based on KDR (Hsa)
- ptgs1 (prostaglandin-endoperoxide synthase 1): marker via orthology, IEA based on PTGS1 (Hsa)

Further genes annotated to more specific terms (3):
- mtus1a (microtubule associated tumor suppressor 1a)
- mtus1b (microtubule associated tumor suppressor 1b)
- uchl1 (ubiquitin carboxyl-terminal esterase L1 (ubiquitin thiolesterase))
